Organism: Mus musculus
Source: Mouse Genome Informatics, Mammalian Phenotype annotations of single-gene genotypes

Genes whose perturbation gives this phenotype (3):
- Cyp11a1 (cytochrome P450, family 11, subfamily a, polypeptide 1): Cyp11a1<tm2Bcc>/Cyp11a1<tm2Bcc> PMID:18174359
- Cyp11b2 (cytochrome P450, family 11, subfamily b, polypeptide 2): Cyp11b2<tm1Hsk>/Cyp11b2<tm1Hsk> PMID:15731365
- Nr3c1 (nuclear receptor subfamily 3, group C, member 1): Nr3c1<Gt(ESKN92)Hgs>/Nr3c1<+> PMID:18697839

Phenotype: abnormal adrenal gland zona glomerulosa morphology
any structural anomaly of the narrow subcapsular outer zone of the adrenal cortex where aldosterone is produced
Identifier: MP:0008293
Synonyms: abnormal adrenal glomerulosa morphology; abnormal zona glomerulosa morphology
Parent terms: is a abnormal adrenal cortex morphology
